Gene set: PMC9397613-can-21-1692 Supplementary Table S8 - 12 supps8-12.xlsx-S9 sgRNA-TP53 enrichment-Unnamed 4 TP53
Species: Homo sapiens
Database: Enrichr library Rummagene transcription factors
Study: PMC9397613
Set type: gene sets mined from supplementary tables of open-access papers
Resource: https://rummagene.com/

Genes (51):
ACD, ADRM1, APEX2, ATRX, AUNIP, BRAP, CCNI, CENPF, CEP120, CNOT2, DCLRE1B, DDX31, DNTTIP2, ERCC6L2, FAF1, FANCG, FERMT2, HAPSTR1, HEATR1, ITGAV, KIF18B, KIF2C, LIG4, NOLC1, NSUN5,
NSUN5P2, NUCLEOLIN, PPM1G, PPP2R2A, PSME3, PTK2, PUM3, QRICH1, RAPGEF2, RASA4, RASA4B, RPL30, RPS3, TERF1, TRIM50, USP38, USP42, USP7, WDR89, XRCC4, ZC3H7A, ZFAND6, ZFR, ZNF622, ZWILCH,
ZYX
